# Adult Leiomyosarcoma

Organism: Homo sapiens
Source: DisGeNET, all sources
Class: Neoplastic Process

Score 0.1 to 0.3 (1):
TP53

Score below 0.1, mostly text-mined (140):
- CDKN2A (cyclin dependent kinase inhibitor 2A)
- TP63 (tumor protein p63)
- MED12 (mediator complex subunit 12)
- KIT (KIT proto-oncogene, receptor tyrosine kinase)
- PIK3CA (phosphatidylinositol-4,5-bisphosphate 3-kinase catalytic subunit alpha)
- VCAN (versican)
- MYC (MYC proto-oncogene, bHLH transcription factor)
- PIK3CB (phosphatidylinositol-4,5-bisphosphate 3-kinase catalytic subunit beta)
- PIK3CD (phosphatidylinositol-4,5-bisphosphate 3-kinase catalytic subunit delta)
- PIK3CG (phosphatidylinositol-4,5-bisphosphate 3-kinase catalytic subunit gamma)
- H3P10 (H3 histone pseudogene 10)
- ALK (ALK receptor tyrosine kinase)
- CALD1 (caldesmon 1)
- CDH1 (cadherin 1)
- ESR1 (estrogen receptor 1)
- HTC2 (hypertrichosis 2 (generalized, congenital))
- IGF2 (insulin like growth factor 2)
- SERPINE1 (serpin family E member 1)
- SNAI2 (snail family transcriptional repressor 2)
- VIM (vimentin)
- HMGA2 (high mobility group AT-hook 2)
- HDAC9 (histone deacetylase 9)
- RRAS2 (RAS related 2)
- HHAT (hedgehog acyltransferase)
- MIR200C (microRNA 200c)
- ACTB (actin beta)
- ACVRL1 (activin A receptor like type 1)
- AGTR2 (angiotensin II receptor type 2)
- AKT1 (AKT serine/threonine kinase 1)
- ATM (ATM serine/threonine kinase)
- AXL (AXL receptor tyrosine kinase)
- BCL2 (BCL2 apoptosis regulator)
- BGN (biglycan)
- BRCA1 (BRCA1 DNA repair associated)
- CD34 (CD34 molecule)
- CDH2 (cadherin 2)
- CDK8 (cyclin dependent kinase 8)
- CDO1 (cysteine dioxygenase type 1)
- CETN1 (centrin 1)
- COL1A1 (collagen type I alpha 1 chain)
- CSF1 (colony stimulating factor 1)
- NKX2-5 (NK2 homeobox 5)
- DAP (death associated protein)
- DDIT3 (DNA damage inducible transcript 3)
- DES (desmin)
- DHCR24 (24-dehydrocholesterol reductase)
- DPEP1 (dipeptidase 1)
- E2F1 (E2F transcription factor 1)
- ELN (elastin)
- SLC29A1 (solute carrier family 29 member 1 (Augustine blood group))
- EWSR1 (EWS RNA binding protein 1)
- F3 (coagulation factor III, tissue factor)
- FH (fumarate hydratase)
- FOLH1 (folate hydrolase 1)
- FUS (FUS DNA/RNA binding protein)
- GGT1 (gamma-glutamyltransferase 1)
- HIF1A (hypoxia inducible factor 1 subunit alpha)
- IL1R1 (interleukin 1 receptor type 1)
- CXCL8 (C-X-C motif chemokine ligand 8)
- INSRR (insulin receptor related receptor)
- KRAS (KRas proto-oncogene, GTPase)
- MBD1 (methyl-CpG binding domain protein 1)
- MDM2 (MDM2 proto-oncogene)
- MET (MET proto-oncogene, receptor tyrosine kinase)
- MRC1 (mannose receptor C-type 1)
- GADD45B (growth arrest and DNA damage inducible beta)
- MYLK (myosin light chain kinase)
- PPP1R12A (protein phosphatase 1 regulatory subunit 12A)
- NPAS2 (neuronal PAS domain protein 2)
- NTRK1 (neurotrophic receptor tyrosine kinase 1)
- ROR2 (ROR family WNT receptor 2)
- PCP4 (Purkinje cell protein 4)
- PDGFB (platelet derived growth factor subunit B)
- PDGFRA (platelet derived growth factor receptor alpha)
- PGR (progesterone receptor)
- PLAG1 (PLAG1 zinc finger)
- PTEN (phosphatase and tensin homolog)
- SCN1A (sodium voltage-gated channel alpha subunit 1)
- SETMAR (SET and mariner transposase domain methyltransferase)
- SLPI (secretory leukocyte peptidase inhibitor)
- SMARCB1 (SWI/SNF related BAF chromatin remodeling complex subunit B1)
- SP3 (Sp3 transcription factor)
- SRF (serum response factor)
- STAT3 (signal transducer and activator of transcription 3)
- ZEB1 (zinc finger E-box binding homeobox 1)
- TERT (telomerase reverse transcriptase)
- TNS1 (tensin 1)
- TOP2A (DNA topoisomerase II alpha)
- TP53BP1 (tumor protein p53 binding protein 1)
- TP73 (tumor protein p73)
- TYRO3 (TYRO3 protein tyrosine kinase)
- VDR (vitamin D receptor)
- VEGFA (vascular endothelial growth factor A)
- CCDC6 (coiled-coil domain containing 6)
- COIL (coilin)
- SLC25A11 (solute carrier family 25 member 11)
- SOCS3 (suppressor of cytokine signaling 3)
- LATS1 (large tumor suppressor kinase 1)
- CD163 (CD163 molecule)
- ZEB2 (zinc finger E-box binding homeobox 2)
- MVP (major vault protein)
- ARL4C (ARF like GTPase 4C)
- NDC80 (NDC80 kinetochore complex component)
- TOPBP1 (DNA topoisomerase II binding protein 1)
- RASSF1 (Ras association domain family member 1)
- USP18 (ubiquitin specific peptidase 18)
- PEG10 (paternally expressed 10)
- ZNF281 (zinc finger protein 281)
- LMOD1 (leiomodin 1)
- PDCD4 (programmed cell death 4)
- CD274 (CD274 molecule)
- LEF1 (lymphoid enhancer binding factor 1)
- UBASH3A (ubiquitin associated and SH3 domain containing A)
- RCBTB1 (RCC1 and BTB domain containing protein 1)
- SMARCAD1 (SNF2 related chromatin remodeling ATPase with DExD box 1)
- PNPLA2 (patatin like domain 2, triacylglycerol lipase)
- WDR48 (WD repeat domain 48)
- ZNF250 (zinc finger protein 250)
- TRIM63 (tripartite motif containing 63)
- MYLK2 (myosin light chain kinase 2)
- MYLK3 (myosin light chain kinase 3)
- WDR20 (WD repeat domain 20)
- MYOCD (myocardin)
- NACC1 (nucleus accumbens associated 1)
- AZIN2 (antizyme inhibitor 2)
- GADL1 (GAD like acidic amino acid decarboxylase 1)
- RTL1 (retrotransposon Gag like 1)
- LINC01194 (long independently transcribed non-coding RNA 1194)
- MIR10A (microRNA 10a)
- MIR125A (microRNA 125a)
- MIR152 (microRNA 152)
- MIR21 (microRNA 21)
- MIR221 (microRNA 221)
- MIR34C (microRNA 34c)
- MIR93 (microRNA 93)
- GGTLC5P (gamma-glutamyltransferase light chain 5 pseudogene)
- GGTLC3 (gamma-glutamyltransferase light chain family member 3)
- GGT2P (gamma-glutamyltransferase 2, pseudogene)
- GGTLC4P (gamma-glutamyltransferase light chain 4 pseudogene)
- PGR-AS1 (PGR antisense RNA 1)

UMLS: C0278607
